# PPP4R2

Organism: Homo sapiens
Source: miEAA, NPInter mature

microRNAs (8):
hsa-miR-501-3p, hsa-miR-502-3p, hsa-miR-613, hsa-miR-490-3p, hsa-miR-186-3p, hsa-miR-1-3p, hsa-miR-421, hsa-miR-206
